Organism: Canis lupus familiaris
Source: Gene Ontology annotations
Aspect: biological process
Evidence codes: IBA biological aspect of ancestor; IEA electronic annotation

Genes annotated directly (1):
- KBTBD13 (kelch repeat and BTB domain containing 13): involved in, IBA; IEA

GO term: relaxation of skeletal muscle
A process in which the extent of skeletal muscle tissue contraction is reduced. Muscle relaxation involves the removal of calcium from the cytoplasm to the sarcoplasmic reticulum lumen through the action of Ca2+ ATPases.
Identifier: GO:0090076
Parent terms: is a relaxation of muscle
